# nuclear DNA replication

Organism: Canis lupus familiaris
Source: Gene Ontology annotations
Aspect: biological process
Evidence codes: IBA biological aspect of ancestor; IEA electronic annotation

The DNA-dependent DNA replication that occurs in the nucleus of eukaryotic organisms as part of the cell cycle.

Genes annotated directly (3):
- ZNF830 (zinc finger protein 830): involved in, IEA
- ATAD5 (ATPase family AAA domain containing 5): involved in, IEA
- DONSON (DNA replication fork stabilization factor DONSON): involved in, IBA; IEA

Further genes annotated to more specific terms (17):
- CDT1 (chromatin licensing and DNA replication factor 1)
- CDC45 (cell division cycle 45)
- MCM2 (minichromosome maintenance complex component 2)
- DNA2 (DNA replication helicase/nuclease 2)
- MCM3 (minichromosome maintenance complex component 3)
- A0A8I3S3G2
- TK1 (thymidine kinase 1)
- UPF1 (UPF1 RNA helicase and ATPase)
- GINS1 (GINS complex subunit 1)
- RECQL5 (RecQ like helicase 5)
- PCNA (proliferating cell nuclear antigen)
- GINS3 (GINS complex subunit 3)
- POLA1 (DNA polymerase alpha 1, catalytic subunit)
- LIG1 (DNA ligase 1)
- RAD51 (RAD51 recombinase)
- MCM6 (minichromosome maintenance complex component 6)
- MCM4 (minichromosome maintenance complex component 4)

Identifier: GO:0033260
Synonyms: DNA replication involved in S phase; DNA replication involved in S-phase; nuclear cell cycle DNA replication
Parent terms: is a cell cycle DNA replication
Child terms with annotated genes: telomere maintenance via semi-conservative replication (3); DNA replication preinitiation complex assembly (2); nuclear cell cycle DNA replication initiation (5); DNA strand elongation involved in nuclear cell cycle DNA replication (2); mitotic DNA replication (14)
